# CD16 monocyte, Peripheral blood

Organism: Homo sapiens
Source: CellMarker 2.0
Tissue: Peripheral blood
Condition: normal

Marker genes (2):
- LYZ (lysozyme): experiment (PMID 33363531)
- FCGR3A (Fc gamma receptor IIIa): experiment (PMID 33363531)

Papers: Single Cell Transcriptomics Implicate Novel Monocyte and T Cell Immune Dysregulation in Sarcoidosis. Frontiers in immunology 2020 (PMID 33363531)
